regulation of cell maturation
Rattus norvegicus, Gene Ontology annotations

Any process that modulates the frequency, rate or extent of cell maturation.

Identifier: GO:1903429
Parent terms: is a regulation of cell development
Regulates: regulates cell maturation
Child terms with annotated genes: regulation of neuron maturation (18); regulation of erythrocyte enucleation (1); regulation of oocyte maturation (14); regulation of sperm capacitation (5); negative regulation of cell maturation (17); positive regulation of cell maturation (15)
Aspect: biological process
Evidence codes: IEA electronic annotation; ISO sequence orthology

Genes annotated directly (1):
- Kif14 (kinesin family member 14): involved in, IEA; ISO

Further genes annotated to more specific terms (40):
- Ak1 (adenylate kinase 1)
- Opa1 (OPA1, mitochondrial dynamin like GTPase)
- Trim58 (tripartite motif-containing 58)
- Wee2 (WEE2 oocyte meiosis inhibiting kinase)
- Mir132 (microRNA 132)
- Nox1 (NADPH oxidase 1)
- Bcl11a (BCL11 transcription factor A)
- Ccnb1 (cyclin B1)
- Ednrb (endothelin receptor type B)
- Rac1 (Rac family small GTPase 1)
- Map3k13 (mitogen-activated protein kinase kinase kinase 13)
- Tcp11x2 (t-complex 11 family, X-linked 2)
- Runx1 (RUNX family transcription factor 1)
- Lrrk2 (leucine-rich repeat kinase 2)
- Npr2 (natriuretic peptide receptor 2)
- Gpr3 (G protein-coupled receptor 3)
- Bnc1 (basonuclin zinc finger protein 1)
- Rac3 (Rac family small GTPase 3)
- Prkaca (protein kinase cAMP-activated catalytic subunit alpha)
- Fzr1 (fizzy and cell division cycle 20 related 1)
- Ccnb2 (cyclin B2)
- Aurka (aurora kinase A)
- Tbx6 (T-box transcription factor 6)
- Paep (progestagen associated endometrial protein)
- Tmprss12 (transmembrane serine protease 12)
- Bcl2 (BCL2, apoptosis regulator)
- Gdf9 (growth differentiation factor 9)
- Adam7 (ADAM metallopeptidase domain 7)
- Grb14 (growth factor receptor bound protein 14)
- Mir133b (microRNA 133b)
- Nppc (natriuretic peptide C)
- Ret (ret proto-oncogene)
- Sirt2 (sirtuin 2)
- Tcp11 (t-complex 11)
- Clec7a (C-type lectin domain containing 7A)
- Shb (SH2 domain containing adaptor protein B)
- Gsk3b (glycogen synthase kinase 3 beta)
- Mtor (mechanistic target of rapamycin kinase)
- Mir212 (microRNA 212)
- Ngf (nerve growth factor)
